Organism: Caenorhabditis elegans
Source: Gene Ontology annotations
Aspect: molecular function
Evidence codes: IBA biological aspect of ancestor

Genes annotated directly (1):
- mafr-1: enables, IBA

GO term: RNA polymerase III core binding
Binding to an RNA polymerase III core enzyme, a multisubunit eukaryotic nuclear RNA polymerase typically composed of seventeen subunits.
Identifier: GO:0000994
Parent terms: is a RNA polymerase core enzyme binding
